Organism: Homo sapiens
Source: ChEA3 tissue library, circulatory
Content: genes co-expressed with the factor in samples of this tissue

Co-expressed genes (300):
TSHZ3, DENND2B, EMILIN1, ITGA11, ANTXR1, FBLN5, KIAA1755, PKD2, UNC5B, DACT1, NFIX, SH3PXD2A, MSRB3, FAM168A, TEAD3, ADAMTS2, ALDH1L2, COL1A1, EPHB3, C1R, RP11-48O20.5, ARHGEF40, SSC5D, TNS3, EDIL3,
COL16A1, COL1A2, THBS2, VDR, PI16, GLI2, NHS, TEAD1, LGALS3BP, ADCY7, MXRA8, DPYSL3, C1orf198, COL6A3, SYTL5, ITGBL1, FBN1, LRP1, CSDC2, CNOT6LP1, CUX1, GLIS3, ZCCHC24, COL6A2, GLIS1,
LOXL1, FBXL22, CREB3L1, IGFBP7, SLC6A9, FBLN1, TIMP2, PLPP1, HEG1, VANGL2, C1S, VCAN, OSMR, ARHGEF25, CYS1, COL4A4, CXCL12, PLAGL1, MSC, THPO, CYBRD1, BACE1, IRAG1, MRC2, SLCO3A1,
ZHX3, VASN, ATXN1, FGF14, NXPH4, GRAMD2B, B3GNT9, LMCD1, PRKAB2, MR1, ZFHX4, KIF26B, SIDT2, INHBE, SNX33, GXYLT2, SIM2, RASL11B, COL6A1, NPAS4, PACS1, MACROH2A2, EVC, HMCN1, CHRD,
SLC2A10, MFAP3L, DACT3, PRKG1, DLG5, PTGIS, RUNX1, PDE5A, LMO4, CDKN2B, RECK, MN1, C17orf107, SEMA5A, TAGLN, FZD2, CALD1, CCDC8, DNAJC22, AZIN2, CYTH3, MRAS, PIWIL4, KCTD11, GLT8D2,
MFAP4, SPEG, KCNJ9, JAZF1, BCL9L, C3, PCDHGB5, CCDC80, TGFBI, PCOLCE, YAP1, CACNG7, SV2A, C22orf46P, MEOX1, SDC2, HERPUD1, JAKMIP3, CDK14, SIPA1L1, FNDC5, CNN1, PALLD, RUNX2, INMT-MINDY4,
ZNF334, NOTCH2, GATA6, PCDHB6, KANK2, CHAC1, RP11-96C23.11, PARVA, PKNOX2, MYOZ1, FSTL1, MFAP5, EFEMP2, SMIM14, NR3C1, GLIPR2, SSH1, SERPINE2, MYLK, SMARCD3, MYH10, FZD7, COL3A1, LMO7, COL5A1,
KCTD7, C6orf89, TM6SF2, CFB, ADM2, B4GALT1, NKAIN4, PCDHGA3, CTIF, PPP3CB, LMOD1, PDE4A, ZHX2, HHIPL1, GPR176, IRS1, SNX30, TBC1D20, CNTNAP1, PRRX1, SEMA3C, METTL24, ITM2B, COL5A2, IL17RD,
PRDM6, AC138969.4, DCLK2, BMPR1A, RIMS4, NTM, PTGS1, STK38, SLC1A5, PTPN21, PODNL1, SMAD7, GPC6, NPR2, SERTAD2, RAB31, PCDHGC3, LBH, KIRREL1, TRANK1, PRR5L, FRS2, MTCO2P15, GSE1, VLDLR,
ARNT2, SEC24D, ATP6V1B1, ADAM12, SLC16A2, ATP10A, FKBP10, DDR2, DIPK1A, ZNF827, PKDCC, HEPH, PCSK7, RARRES2, FGF11, RHBDD1, PCK2, LARP6, ARHGAP42, ORMDL3, USP32P1, NTF4, NPTN, GLIS2, SRP68P3,
CYB5R2, CHPF, ECM2, MMP23B, NFE2L2, HLCS, SLC1A4, ACVR1, EHBP1, ARHGAP1, FAM106C, HYDIN2, UST, FAM231D, INHBA, SERPINH1, JDP2, IDS, L3HYPDH, CATSPERT, SMIM10L2B, PTPRQ, CDH11, IGIP, STK38L,
HAPLN4, EPB41L1, ECM1, ACOX2, ITM2C, BRSK1, SKI, PDGFRB, DVL3, RP11-29H23.5, FTH1P15, OR7E7P, PRKCA, CERCAM, WNT11, SEZ6L2, CPED1, RAB7B, MYL9, NDEL1, MEIS3, ASNS, TLN2, MBOAT2, ZNF503

Transcription factor: AEBP1 (AE binding protein 1)
